microRNA set: GO0007210 serotonin receptor signaling pathway
Species: Mus musculus
Database: miEAA, miRWalk GO mature

microRNAs (4):
mmu-miR-149-5p, mmu-miR-24-3p, mmu-miR-301b-3p, mmu-miR-758-3p
